# positive regulation of I-kappaB kinase/NF-kappaB signaling (GO:0043123)

Organism: Homo sapiens
Source: miEAA, GO Annotations indirect mature

microRNAs (1611):
hsa-let-7a-5p, hsa-let-7b-5p, hsa-let-7c-5p, hsa-let-7d-5p, hsa-let-7e-5p, hsa-let-7f-2-3p, hsa-let-7f-5p, hsa-let-7g-5p, hsa-let-7i-5p, hsa-miR-1-3p, hsa-miR-100-3p, hsa-miR-100-5p, hsa-miR-101-3p, hsa-miR-103a-3p, hsa-miR-103b, hsa-miR-106a-3p, hsa-miR-106a-5p, hsa-miR-106b-3p, hsa-miR-106b-5p, hsa-miR-107, hsa-miR-10a-3p, hsa-miR-10a-5p, hsa-miR-10b-5p, hsa-miR-1178-5p, hsa-miR-1180-3p,
hsa-miR-1182, hsa-miR-1185-1-3p, hsa-miR-1185-2-3p, hsa-miR-1193, hsa-miR-1199-5p, hsa-miR-1200, hsa-miR-1203, hsa-miR-1206, hsa-miR-1207-5p, hsa-miR-122-5p, hsa-miR-1224-3p, hsa-miR-1224-5p, hsa-miR-1225-3p, hsa-miR-1225-5p, hsa-miR-1226-3p, hsa-miR-1226-5p, hsa-miR-1227-3p, hsa-miR-1227-5p, hsa-miR-1228-3p, hsa-miR-1229-3p, hsa-miR-1229-5p, hsa-miR-122b-5p, hsa-miR-1233-3p, hsa-miR-1233-5p, hsa-miR-1234-3p,
hsa-miR-1236-3p, hsa-miR-1236-5p, hsa-miR-1237-3p, hsa-miR-1237-5p, hsa-miR-1238-5p, hsa-miR-124-3p, hsa-miR-124-5p, hsa-miR-1245a, hsa-miR-1245b-3p, hsa-miR-1247-3p, hsa-miR-1248, hsa-miR-1249-5p, hsa-miR-1250-3p, hsa-miR-1251-3p, hsa-miR-1251-5p, hsa-miR-1252-3p, hsa-miR-1252-5p, hsa-miR-1253, hsa-miR-1255a, hsa-miR-1255b-2-3p, hsa-miR-1255b-5p, hsa-miR-1256, hsa-miR-1257, hsa-miR-125a-3p, hsa-miR-125a-5p,
hsa-miR-125b-5p, hsa-miR-126-3p, hsa-miR-126-5p, hsa-miR-1260a, hsa-miR-1260b, hsa-miR-1261, hsa-miR-1264, hsa-miR-1265, hsa-miR-1266-3p, hsa-miR-1267, hsa-miR-127-5p, hsa-miR-1270, hsa-miR-1271-5p, hsa-miR-1272, hsa-miR-1273h-3p, hsa-miR-1273h-5p, hsa-miR-1275, hsa-miR-1276, hsa-miR-1277-5p, hsa-miR-128-1-5p, hsa-miR-128-2-5p, hsa-miR-128-3p, hsa-miR-1281, hsa-miR-1283, hsa-miR-1284,
hsa-miR-1285-3p, hsa-miR-1287-5p, hsa-miR-1289, hsa-miR-129-1-3p, hsa-miR-129-2-3p, hsa-miR-129-5p, hsa-miR-1291, hsa-miR-1292-5p, hsa-miR-1293, hsa-miR-1295b-3p, hsa-miR-1295b-5p, hsa-miR-1296-3p, hsa-miR-1296-5p, hsa-miR-1297, hsa-miR-1298-5p, hsa-miR-1299, hsa-miR-1301-3p, hsa-miR-1303, hsa-miR-1304-3p, hsa-miR-1304-5p, hsa-miR-1305, hsa-miR-1306-5p, hsa-miR-1307-3p, hsa-miR-130a-3p, hsa-miR-130a-5p,
hsa-miR-130b-3p, hsa-miR-130b-5p, hsa-miR-132-3p, hsa-miR-132-5p, hsa-miR-1321, hsa-miR-1322, hsa-miR-1323, hsa-miR-1324, hsa-miR-133a-5p, hsa-miR-133b, hsa-miR-134-5p, hsa-miR-1343-5p, hsa-miR-135a-3p, hsa-miR-135a-5p, hsa-miR-135b-5p, hsa-miR-136-3p, hsa-miR-136-5p, hsa-miR-137-3p, hsa-miR-138-5p, hsa-miR-139-3p, hsa-miR-140-3p, hsa-miR-140-5p, hsa-miR-141-3p, hsa-miR-141-5p, hsa-miR-142-3p,
hsa-miR-142-5p, hsa-miR-143-3p, hsa-miR-143-5p, hsa-miR-144-3p, hsa-miR-145-3p, hsa-miR-145-5p, hsa-miR-1468-3p, hsa-miR-146a-5p, hsa-miR-146b-3p, hsa-miR-146b-5p, hsa-miR-1470, hsa-miR-147a, hsa-miR-148a-3p, hsa-miR-148a-5p, hsa-miR-148b-3p, hsa-miR-149-3p, hsa-miR-149-5p, hsa-miR-150-5p, hsa-miR-151a-3p, hsa-miR-151a-5p, hsa-miR-151b, hsa-miR-152-5p, hsa-miR-153-3p, hsa-miR-153-5p, hsa-miR-1537-5p,
hsa-miR-155-3p, hsa-miR-155-5p, hsa-miR-15a-3p, hsa-miR-15a-5p, hsa-miR-15b-3p, hsa-miR-15b-5p, hsa-miR-16-1-3p, hsa-miR-16-5p, hsa-miR-17-3p, hsa-miR-17-5p, hsa-miR-181a-5p, hsa-miR-181b-5p, hsa-miR-181c-5p, hsa-miR-181d-3p, hsa-miR-181d-5p, hsa-miR-182-3p, hsa-miR-182-5p, hsa-miR-1827, hsa-miR-183-5p, hsa-miR-184, hsa-miR-185-5p, hsa-miR-186-3p, hsa-miR-186-5p, hsa-miR-187-3p, hsa-miR-188-3p,
hsa-miR-188-5p, hsa-miR-18a-3p, hsa-miR-1909-3p, hsa-miR-190a-3p, hsa-miR-190a-5p, hsa-miR-190b-5p, hsa-miR-1910-3p, hsa-miR-1912-3p, hsa-miR-1913, hsa-miR-1914-3p, hsa-miR-1914-5p, hsa-miR-1915-3p, hsa-miR-192-3p, hsa-miR-192-5p, hsa-miR-193a-3p, hsa-miR-193a-5p, hsa-miR-193b-3p, hsa-miR-193b-5p, hsa-miR-195-5p, hsa-miR-196a-3p, hsa-miR-196a-5p, hsa-miR-197-3p, hsa-miR-197-5p, hsa-miR-1976, hsa-miR-198,
hsa-miR-199a-3p, hsa-miR-199a-5p, hsa-miR-199b-3p, hsa-miR-19a-3p, hsa-miR-19a-5p, hsa-miR-19b-1-5p, hsa-miR-19b-2-5p, hsa-miR-19b-3p, hsa-miR-200a-3p, hsa-miR-200b-3p, hsa-miR-200b-5p, hsa-miR-200c-3p, hsa-miR-202-3p, hsa-miR-202-5p, hsa-miR-203a-3p, hsa-miR-203a-5p, hsa-miR-203b-3p, hsa-miR-203b-5p, hsa-miR-204-5p, hsa-miR-205-3p, hsa-miR-2052, hsa-miR-2054, hsa-miR-206, hsa-miR-20a-5p, hsa-miR-20b-3p,
hsa-miR-20b-5p, hsa-miR-21-3p, hsa-miR-21-5p, hsa-miR-210-3p, hsa-miR-211-5p, hsa-miR-2110, hsa-miR-2113, hsa-miR-2114-3p, hsa-miR-2114-5p, hsa-miR-2116-3p, hsa-miR-2116-5p, hsa-miR-2117, hsa-miR-212-3p, hsa-miR-212-5p, hsa-miR-214-3p, hsa-miR-214-5p, hsa-miR-215-3p, hsa-miR-215-5p, hsa-miR-216a-3p, hsa-miR-216a-5p, hsa-miR-216b-3p, hsa-miR-216b-5p, hsa-miR-217-5p, hsa-miR-218-1-3p, hsa-miR-218-2-3p,
hsa-miR-218-5p, hsa-miR-219a-2-3p, hsa-miR-219a-5p, hsa-miR-219b-3p, hsa-miR-22-3p, hsa-miR-22-5p, hsa-miR-221-3p, hsa-miR-221-5p, hsa-miR-222-3p, hsa-miR-222-5p, hsa-miR-223-3p, hsa-miR-223-5p, hsa-miR-224-3p, hsa-miR-224-5p, hsa-miR-2278, hsa-miR-2355-5p, hsa-miR-2392, hsa-miR-23a-3p, hsa-miR-23a-5p, hsa-miR-23b-3p, hsa-miR-23c, hsa-miR-24-3p, hsa-miR-2467-3p, hsa-miR-25-3p, hsa-miR-2681-3p,
hsa-miR-2681-5p, hsa-miR-2682-5p, hsa-miR-26a-5p, hsa-miR-26b-5p, hsa-miR-27a-3p, hsa-miR-27b-3p, hsa-miR-28-5p, hsa-miR-296-3p, hsa-miR-296-5p, hsa-miR-297, hsa-miR-298, hsa-miR-29a-3p, hsa-miR-29a-5p, hsa-miR-29b-2-5p, hsa-miR-29b-3p, hsa-miR-29c-3p, hsa-miR-300, hsa-miR-301a-3p, hsa-miR-301a-5p, hsa-miR-301b-3p, hsa-miR-301b-5p, hsa-miR-302a-3p, hsa-miR-302a-5p, hsa-miR-302b-3p, hsa-miR-302b-5p,
hsa-miR-302c-3p, hsa-miR-302d-3p, hsa-miR-302d-5p, hsa-miR-302e, hsa-miR-302f, hsa-miR-3064-3p, hsa-miR-3065-3p, hsa-miR-3074-5p, hsa-miR-30a-5p, hsa-miR-30b-3p, hsa-miR-30b-5p, hsa-miR-30c-1-3p, hsa-miR-30c-2-3p, hsa-miR-30c-5p, hsa-miR-30d-5p, hsa-miR-30e-5p, hsa-miR-31-3p, hsa-miR-31-5p, hsa-miR-3117-5p, hsa-miR-3118, hsa-miR-3119, hsa-miR-3120-3p, hsa-miR-3120-5p, hsa-miR-3121-3p, hsa-miR-3121-5p,
hsa-miR-3122, hsa-miR-3123, hsa-miR-3124-3p, hsa-miR-3125, hsa-miR-3126-5p, hsa-miR-3127-3p, hsa-miR-3128, hsa-miR-3129-5p, hsa-miR-3130-3p, hsa-miR-3130-5p, hsa-miR-3132, hsa-miR-3133, hsa-miR-3134, hsa-miR-3135a, hsa-miR-3135b, hsa-miR-3137, hsa-miR-3139, hsa-miR-3140-3p, hsa-miR-3144-5p, hsa-miR-3145-3p, hsa-miR-3148, hsa-miR-3149, hsa-miR-3150a-3p, hsa-miR-3150b-3p, hsa-miR-3152-3p,
hsa-miR-3152-5p, hsa-miR-3153, hsa-miR-3154, hsa-miR-3155a, hsa-miR-3155b, hsa-miR-3157-5p, hsa-miR-3158-5p, hsa-miR-3160-3p, hsa-miR-3161, hsa-miR-3162-3p, hsa-miR-3162-5p, hsa-miR-3163, hsa-miR-3164, hsa-miR-3165, hsa-miR-3173-5p, hsa-miR-3174, hsa-miR-3175, hsa-miR-3176, hsa-miR-3177-5p, hsa-miR-3179, hsa-miR-3180-5p, hsa-miR-3182, hsa-miR-3183, hsa-miR-3184-5p, hsa-miR-3185,
hsa-miR-3187-3p, hsa-miR-3187-5p, hsa-miR-3189-3p, hsa-miR-3190-5p, hsa-miR-3191-3p, hsa-miR-3191-5p, hsa-miR-3192-3p, hsa-miR-3192-5p, hsa-miR-3194-3p, hsa-miR-3195, hsa-miR-3199, hsa-miR-32-5p, hsa-miR-3201, hsa-miR-3202, hsa-miR-320a-3p, hsa-miR-320b, hsa-miR-320c, hsa-miR-320e, hsa-miR-323a-3p, hsa-miR-323a-5p, hsa-miR-324-3p, hsa-miR-324-5p, hsa-miR-328-3p, hsa-miR-328-5p, hsa-miR-329-3p,
hsa-miR-329-5p, hsa-miR-330-5p, hsa-miR-331-3p, hsa-miR-331-5p, hsa-miR-335-3p, hsa-miR-335-5p, hsa-miR-337-3p, hsa-miR-338-3p, hsa-miR-338-5p, hsa-miR-339-5p, hsa-miR-33a-3p, hsa-miR-33a-5p, hsa-miR-33b-3p, hsa-miR-340-3p, hsa-miR-340-5p, hsa-miR-342-3p, hsa-miR-342-5p, hsa-miR-345-3p, hsa-miR-345-5p, hsa-miR-346, hsa-miR-34a-3p, hsa-miR-34a-5p, hsa-miR-34b-3p, hsa-miR-34b-5p, hsa-miR-34c-3p,
hsa-miR-34c-5p, hsa-miR-3529-5p, hsa-miR-3605-5p, hsa-miR-3606-3p, hsa-miR-3609, hsa-miR-3611, hsa-miR-3612, hsa-miR-3613-3p, hsa-miR-3614-5p, hsa-miR-3616-3p, hsa-miR-3617-3p, hsa-miR-3617-5p, hsa-miR-3619-5p, hsa-miR-362-3p, hsa-miR-362-5p, hsa-miR-3620-3p, hsa-miR-3622a-3p, hsa-miR-3622b-3p, hsa-miR-363-3p, hsa-miR-363-5p, hsa-miR-3646, hsa-miR-3650, hsa-miR-3652, hsa-miR-3657, hsa-miR-3659,
hsa-miR-365a-3p, hsa-miR-365a-5p, hsa-miR-365b-3p, hsa-miR-365b-5p, hsa-miR-3660, hsa-miR-3663-3p, hsa-miR-3663-5p, hsa-miR-3664-3p, hsa-miR-3664-5p, hsa-miR-3665, hsa-miR-3666, hsa-miR-3667-3p, hsa-miR-3667-5p, hsa-miR-367-3p, hsa-miR-367-5p, hsa-miR-3671, hsa-miR-3672, hsa-miR-3674, hsa-miR-3675-3p, hsa-miR-3675-5p, hsa-miR-3678-3p, hsa-miR-3680-3p, hsa-miR-3680-5p, hsa-miR-3681-3p, hsa-miR-3681-5p,
hsa-miR-3682-3p, hsa-miR-3682-5p, hsa-miR-3685, hsa-miR-3686, hsa-miR-3688-3p, hsa-miR-3689a-3p, hsa-miR-3689a-5p, hsa-miR-3689b-3p, hsa-miR-3689b-5p, hsa-miR-3689c, hsa-miR-3689d, hsa-miR-3689e, hsa-miR-3689f, hsa-miR-369-3p, hsa-miR-3690, hsa-miR-3691-3p, hsa-miR-3692-5p, hsa-miR-370-3p, hsa-miR-3714, hsa-miR-371a-5p, hsa-miR-371b-3p, hsa-miR-371b-5p, hsa-miR-372-3p, hsa-miR-372-5p, hsa-miR-373-3p,
hsa-miR-373-5p, hsa-miR-374a-5p, hsa-miR-374b-5p, hsa-miR-374c-5p, hsa-miR-375-3p, hsa-miR-376a-3p, hsa-miR-376b-3p, hsa-miR-376c-3p, hsa-miR-377-3p, hsa-miR-377-5p, hsa-miR-378a-3p, hsa-miR-378a-5p, hsa-miR-379-3p, hsa-miR-379-5p, hsa-miR-380-3p, hsa-miR-381-3p, hsa-miR-382-3p, hsa-miR-382-5p, hsa-miR-383-3p, hsa-miR-383-5p, hsa-miR-384, hsa-miR-3907, hsa-miR-3908, hsa-miR-3909, hsa-miR-3910,
hsa-miR-3911, hsa-miR-3913-3p, hsa-miR-3913-5p, hsa-miR-3914, hsa-miR-3915, hsa-miR-3916, hsa-miR-3919, hsa-miR-3921, hsa-miR-3922-3p, hsa-miR-3924, hsa-miR-3925-3p, hsa-miR-3925-5p, hsa-miR-3926, hsa-miR-3927-3p, hsa-miR-3927-5p, hsa-miR-3928-5p, hsa-miR-3929, hsa-miR-3934-3p, hsa-miR-3934-5p, hsa-miR-3936, hsa-miR-3938, hsa-miR-3940-3p, hsa-miR-3941, hsa-miR-3943, hsa-miR-3944-5p,
hsa-miR-3973, hsa-miR-3974, hsa-miR-3976, hsa-miR-3978, hsa-miR-409-3p, hsa-miR-410-3p, hsa-miR-411-3p, hsa-miR-411-5p, hsa-miR-412-3p, hsa-miR-421, hsa-miR-423-3p, hsa-miR-423-5p, hsa-miR-424-5p, hsa-miR-425-5p, hsa-miR-4251, hsa-miR-4252, hsa-miR-4254, hsa-miR-4255, hsa-miR-4257, hsa-miR-4260, hsa-miR-4261, hsa-miR-4262, hsa-miR-4263, hsa-miR-4266, hsa-miR-4267,
hsa-miR-4268, hsa-miR-4271, hsa-miR-4274, hsa-miR-4279, hsa-miR-4282, hsa-miR-4284, hsa-miR-4286, hsa-miR-4287, hsa-miR-4289, hsa-miR-429, hsa-miR-4291, hsa-miR-4292, hsa-miR-4293, hsa-miR-4295, hsa-miR-4297, hsa-miR-4300, hsa-miR-4302, hsa-miR-4303, hsa-miR-4305, hsa-miR-4306, hsa-miR-4308, hsa-miR-431-5p, hsa-miR-4311, hsa-miR-4313, hsa-miR-4319,
hsa-miR-4320, hsa-miR-4324, hsa-miR-4325, hsa-miR-4326, hsa-miR-4327, hsa-miR-4328, hsa-miR-433-3p, hsa-miR-4330, hsa-miR-4422, hsa-miR-4423-5p, hsa-miR-4424, hsa-miR-4430, hsa-miR-4431, hsa-miR-4432, hsa-miR-4433a-3p, hsa-miR-4433a-5p, hsa-miR-4433b-5p, hsa-miR-4434, hsa-miR-4435, hsa-miR-4436a, hsa-miR-4436b-3p, hsa-miR-4438, hsa-miR-4443, hsa-miR-4445-5p, hsa-miR-4446-3p,
hsa-miR-4446-5p, hsa-miR-4447, hsa-miR-4448, hsa-miR-4451, hsa-miR-4455, hsa-miR-4456, hsa-miR-4458, hsa-miR-4460, hsa-miR-4463, hsa-miR-4464, hsa-miR-4465, hsa-miR-4466, hsa-miR-4468, hsa-miR-4469, hsa-miR-4470, hsa-miR-4471, hsa-miR-4472, hsa-miR-4473, hsa-miR-4475, hsa-miR-4476, hsa-miR-4477a, hsa-miR-4477b, hsa-miR-4478, hsa-miR-448, hsa-miR-4480,
hsa-miR-4481, hsa-miR-4482-5p, hsa-miR-4483, hsa-miR-4484, hsa-miR-4488, hsa-miR-4492, hsa-miR-4494, hsa-miR-4495, hsa-miR-4496, hsa-miR-4498, hsa-miR-4499, hsa-miR-449a, hsa-miR-449b-5p, hsa-miR-449c-5p, hsa-miR-4500, hsa-miR-4501, hsa-miR-4502, hsa-miR-4505, hsa-miR-450a-1-3p, hsa-miR-450a-2-3p, hsa-miR-450b-3p, hsa-miR-450b-5p, hsa-miR-4510, hsa-miR-4511, hsa-miR-4514,
hsa-miR-4516, hsa-miR-4517, hsa-miR-4519, hsa-miR-451a, hsa-miR-451b, hsa-miR-452-3p, hsa-miR-452-5p, hsa-miR-4520-2-3p, hsa-miR-4520-3p, hsa-miR-4522, hsa-miR-4523, hsa-miR-4524a-3p, hsa-miR-4524a-5p, hsa-miR-4524b-3p, hsa-miR-4524b-5p, hsa-miR-4525, hsa-miR-4526, hsa-miR-4529-5p, hsa-miR-4530, hsa-miR-4531, hsa-miR-4533, hsa-miR-4534, hsa-miR-4536-5p, hsa-miR-4537, hsa-miR-454-3p,
hsa-miR-454-5p, hsa-miR-4540, hsa-miR-455-3p, hsa-miR-455-5p, hsa-miR-4632-3p, hsa-miR-4632-5p, hsa-miR-4633-3p, hsa-miR-4633-5p, hsa-miR-4635, hsa-miR-4638-5p, hsa-miR-4639-3p, hsa-miR-4640-5p, hsa-miR-4643, hsa-miR-4644, hsa-miR-4645-5p, hsa-miR-4649-3p, hsa-miR-4650-3p, hsa-miR-4650-5p, hsa-miR-4652-3p, hsa-miR-4652-5p, hsa-miR-4653-3p, hsa-miR-4653-5p, hsa-miR-4656, hsa-miR-4658, hsa-miR-4659a-3p,
hsa-miR-4659a-5p, hsa-miR-4659b-3p, hsa-miR-4659b-5p, hsa-miR-466, hsa-miR-4662a-5p, hsa-miR-4663, hsa-miR-4665-5p, hsa-miR-4666a-5p, hsa-miR-4667-3p, hsa-miR-4667-5p, hsa-miR-4668-5p, hsa-miR-4670-3p, hsa-miR-4670-5p, hsa-miR-4671-3p, hsa-miR-4672, hsa-miR-4673, hsa-miR-4675, hsa-miR-4676-3p, hsa-miR-4676-5p, hsa-miR-4677-3p, hsa-miR-4677-5p, hsa-miR-4678, hsa-miR-4679, hsa-miR-4680-3p, hsa-miR-4680-5p,
hsa-miR-4684-5p, hsa-miR-4685-3p, hsa-miR-4687-3p, hsa-miR-4687-5p, hsa-miR-4688, hsa-miR-4689, hsa-miR-4691-5p, hsa-miR-4692, hsa-miR-4693-3p, hsa-miR-4694-3p, hsa-miR-4695-3p, hsa-miR-4695-5p, hsa-miR-4696, hsa-miR-4697-3p, hsa-miR-4697-5p, hsa-miR-4698, hsa-miR-4699-3p, hsa-miR-4700-5p, hsa-miR-4701-5p, hsa-miR-4704-3p, hsa-miR-4705, hsa-miR-4706, hsa-miR-4707-3p, hsa-miR-4708-5p, hsa-miR-4709-3p,
hsa-miR-4709-5p, hsa-miR-4710, hsa-miR-4711-3p, hsa-miR-4712-3p, hsa-miR-4713-3p, hsa-miR-4713-5p, hsa-miR-4714-5p, hsa-miR-4716-5p, hsa-miR-4717-5p, hsa-miR-4718, hsa-miR-4719, hsa-miR-4720-5p, hsa-miR-4721, hsa-miR-4722-3p, hsa-miR-4722-5p, hsa-miR-4723-3p, hsa-miR-4723-5p, hsa-miR-4724-5p, hsa-miR-4725-3p, hsa-miR-4725-5p, hsa-miR-4726-3p, hsa-miR-4726-5p, hsa-miR-4727-3p, hsa-miR-4728-5p, hsa-miR-4729,
hsa-miR-4731-3p, hsa-miR-4731-5p, hsa-miR-4732-3p, hsa-miR-4732-5p, hsa-miR-4733-5p, hsa-miR-4735-5p, hsa-miR-4736, hsa-miR-4738-3p, hsa-miR-4739, hsa-miR-4741, hsa-miR-4742-3p, hsa-miR-4743-3p, hsa-miR-4743-5p, hsa-miR-4745-5p, hsa-miR-4746-3p, hsa-miR-4747-5p, hsa-miR-4748, hsa-miR-4749-5p, hsa-miR-4753-3p, hsa-miR-4753-5p, hsa-miR-4754, hsa-miR-4755-3p, hsa-miR-4755-5p, hsa-miR-4756-5p, hsa-miR-4757-5p,
hsa-miR-4758-5p, hsa-miR-4761-5p, hsa-miR-4762-3p, hsa-miR-4763-3p, hsa-miR-4763-5p, hsa-miR-4765, hsa-miR-4768-3p, hsa-miR-4768-5p, hsa-miR-4769-3p, hsa-miR-4772-3p, hsa-miR-4772-5p, hsa-miR-4775, hsa-miR-4777-3p, hsa-miR-4777-5p, hsa-miR-4778-3p, hsa-miR-4778-5p, hsa-miR-4779, hsa-miR-4782-3p, hsa-miR-4784, hsa-miR-4786-3p, hsa-miR-4786-5p, hsa-miR-4787-3p, hsa-miR-4789-3p, hsa-miR-4789-5p, hsa-miR-4790-5p,
hsa-miR-4791, hsa-miR-4793-3p, hsa-miR-4793-5p, hsa-miR-4794, hsa-miR-4795-3p, hsa-miR-4795-5p, hsa-miR-4796-3p, hsa-miR-4796-5p, hsa-miR-4797-5p, hsa-miR-4799-3p, hsa-miR-4799-5p, hsa-miR-4801, hsa-miR-4802-3p, hsa-miR-4803, hsa-miR-483-3p, hsa-miR-483-5p, hsa-miR-484, hsa-miR-485-3p, hsa-miR-485-5p, hsa-miR-486-3p, hsa-miR-486-5p, hsa-miR-488-3p, hsa-miR-488-5p, hsa-miR-489-3p, hsa-miR-490-3p,
hsa-miR-490-5p, hsa-miR-491-5p, hsa-miR-493-3p, hsa-miR-493-5p, hsa-miR-495-3p, hsa-miR-495-5p, hsa-miR-496, hsa-miR-497-3p, hsa-miR-497-5p, hsa-miR-498-5p, hsa-miR-4999-5p, hsa-miR-499a-3p, hsa-miR-499a-5p, hsa-miR-499b-3p, hsa-miR-5000-3p, hsa-miR-5000-5p, hsa-miR-5001-3p, hsa-miR-5001-5p, hsa-miR-5006-3p, hsa-miR-5007-5p, hsa-miR-5008-5p, hsa-miR-500a-3p, hsa-miR-500a-5p, hsa-miR-500b-3p, hsa-miR-500b-5p,
hsa-miR-501-5p, hsa-miR-5010-3p, hsa-miR-5010-5p, hsa-miR-5011-5p, hsa-miR-502-5p, hsa-miR-503-3p, hsa-miR-503-5p, hsa-miR-504-3p, hsa-miR-504-5p, hsa-miR-5047, hsa-miR-505-5p, hsa-miR-506-3p, hsa-miR-506-5p, hsa-miR-507, hsa-miR-508-3p, hsa-miR-508-5p, hsa-miR-5087, hsa-miR-5088-3p, hsa-miR-5088-5p, hsa-miR-5089-5p, hsa-miR-5093, hsa-miR-510-3p, hsa-miR-510-5p, hsa-miR-511-3p, hsa-miR-511-5p,
hsa-miR-512-3p, hsa-miR-512-5p, hsa-miR-513a-3p, hsa-miR-513b-5p, hsa-miR-513c-3p, hsa-miR-513c-5p, hsa-miR-514a-3p, hsa-miR-514b-3p, hsa-miR-514b-5p, hsa-miR-515-3p, hsa-miR-515-5p, hsa-miR-516a-3p, hsa-miR-516b-3p, hsa-miR-517-5p, hsa-miR-5186, hsa-miR-5189-3p, hsa-miR-5189-5p, hsa-miR-518a-5p, hsa-miR-518d-5p, hsa-miR-518e-5p, hsa-miR-518f-5p, hsa-miR-5192, hsa-miR-5193, hsa-miR-5194, hsa-miR-5195-5p,
hsa-miR-5196-3p, hsa-miR-5196-5p, hsa-miR-5197-3p, hsa-miR-5197-5p, hsa-miR-519a-3p, hsa-miR-519a-5p, hsa-miR-519b-3p, hsa-miR-519b-5p, hsa-miR-519c-3p, hsa-miR-519c-5p, hsa-miR-519d-3p, hsa-miR-519e-3p, hsa-miR-519e-5p, hsa-miR-520a-3p, hsa-miR-520a-5p, hsa-miR-520b-3p, hsa-miR-520c-3p, hsa-miR-520c-5p, hsa-miR-520d-3p, hsa-miR-520d-5p, hsa-miR-520e-3p, hsa-miR-520f-3p, hsa-miR-520g-3p, hsa-miR-520g-5p, hsa-miR-520h,
hsa-miR-521, hsa-miR-522-3p, hsa-miR-522-5p, hsa-miR-523-5p, hsa-miR-524-5p, hsa-miR-525-5p, hsa-miR-526a-5p, hsa-miR-526b-3p, hsa-miR-526b-5p, hsa-miR-527, hsa-miR-532-3p, hsa-miR-532-5p, hsa-miR-539-3p, hsa-miR-539-5p, hsa-miR-541-3p, hsa-miR-541-5p, hsa-miR-542-3p, hsa-miR-543, hsa-miR-544a, hsa-miR-545-3p, hsa-miR-545-5p, hsa-miR-548a-3p, hsa-miR-548a-5p, hsa-miR-548ab, hsa-miR-548ac,
hsa-miR-548ad-5p, hsa-miR-548ae-3p, hsa-miR-548ae-5p, hsa-miR-548ag, hsa-miR-548ah-3p, hsa-miR-548ah-5p, hsa-miR-548ai, hsa-miR-548aj-3p, hsa-miR-548aj-5p, hsa-miR-548ak, hsa-miR-548am-3p, hsa-miR-548am-5p, hsa-miR-548an, hsa-miR-548ao-5p, hsa-miR-548ap-5p, hsa-miR-548aq-3p, hsa-miR-548aq-5p, hsa-miR-548ar-3p, hsa-miR-548ar-5p, hsa-miR-548as-3p, hsa-miR-548as-5p, hsa-miR-548at-5p, hsa-miR-548au-3p, hsa-miR-548au-5p, hsa-miR-548av-5p,
hsa-miR-548aw, hsa-miR-548ax, hsa-miR-548ay-5p, hsa-miR-548az-3p, hsa-miR-548az-5p, hsa-miR-548b-5p, hsa-miR-548ba, hsa-miR-548bb-3p, hsa-miR-548bb-5p, hsa-miR-548c-3p, hsa-miR-548c-5p, hsa-miR-548d-3p, hsa-miR-548d-5p, hsa-miR-548e-3p, hsa-miR-548e-5p, hsa-miR-548f-3p, hsa-miR-548f-5p, hsa-miR-548g-3p, hsa-miR-548g-5p, hsa-miR-548h-3p, hsa-miR-548h-5p, hsa-miR-548i, hsa-miR-548j-3p, hsa-miR-548j-5p, hsa-miR-548k,
hsa-miR-548l, hsa-miR-548m, hsa-miR-548n, hsa-miR-548o-5p, hsa-miR-548p, hsa-miR-548q, hsa-miR-548s, hsa-miR-548t-5p, hsa-miR-548u, hsa-miR-548w, hsa-miR-548x-3p, hsa-miR-548x-5p, hsa-miR-548y, hsa-miR-548z, hsa-miR-549a-3p, hsa-miR-551b-5p, hsa-miR-552-3p, hsa-miR-555, hsa-miR-556-3p, hsa-miR-557, hsa-miR-5571-3p, hsa-miR-5571-5p, hsa-miR-5572, hsa-miR-5579-5p, hsa-miR-558,
hsa-miR-5580-3p, hsa-miR-5581-3p, hsa-miR-5581-5p, hsa-miR-5582-3p, hsa-miR-5582-5p, hsa-miR-5583-3p, hsa-miR-5584-3p, hsa-miR-5584-5p, hsa-miR-5586-3p, hsa-miR-5586-5p, hsa-miR-5588-3p, hsa-miR-5588-5p, hsa-miR-5589-3p, hsa-miR-5589-5p, hsa-miR-559, hsa-miR-5590-3p, hsa-miR-5590-5p, hsa-miR-5591-5p, hsa-miR-561-3p, hsa-miR-561-5p, hsa-miR-562, hsa-miR-564, hsa-miR-567, hsa-miR-568, hsa-miR-5681a,
hsa-miR-5681b, hsa-miR-5682, hsa-miR-5683, hsa-miR-5684, hsa-miR-5688, hsa-miR-5689, hsa-miR-5690, hsa-miR-5691, hsa-miR-5692a, hsa-miR-5692b, hsa-miR-5692c, hsa-miR-5693, hsa-miR-5694, hsa-miR-5696, hsa-miR-5697, hsa-miR-5698, hsa-miR-5699-5p, hsa-miR-570-3p, hsa-miR-570-5p, hsa-miR-5701, hsa-miR-5702, hsa-miR-5703, hsa-miR-5704, hsa-miR-5707, hsa-miR-574-5p,
hsa-miR-575, hsa-miR-576-5p, hsa-miR-577, hsa-miR-578, hsa-miR-5787, hsa-miR-579-3p, hsa-miR-580-3p, hsa-miR-580-5p, hsa-miR-582-5p, hsa-miR-583, hsa-miR-584-5p, hsa-miR-586, hsa-miR-588, hsa-miR-589-5p, hsa-miR-590-3p, hsa-miR-591, hsa-miR-592, hsa-miR-593-3p, hsa-miR-593-5p, hsa-miR-595, hsa-miR-596, hsa-miR-597-3p, hsa-miR-597-5p, hsa-miR-599, hsa-miR-600,
hsa-miR-603, hsa-miR-604, hsa-miR-605-3p, hsa-miR-605-5p, hsa-miR-607, hsa-miR-6070, hsa-miR-6071, hsa-miR-6073, hsa-miR-6074, hsa-miR-6075, hsa-miR-6077, hsa-miR-6079, hsa-miR-6081, hsa-miR-6083, hsa-miR-6086, hsa-miR-6089, hsa-miR-609, hsa-miR-6090, hsa-miR-610, hsa-miR-612, hsa-miR-6124, hsa-miR-6127, hsa-miR-6128, hsa-miR-6129, hsa-miR-6130,
hsa-miR-6131, hsa-miR-6133, hsa-miR-6134, hsa-miR-615-3p, hsa-miR-616-5p, hsa-miR-6165, hsa-miR-617, hsa-miR-619-3p, hsa-miR-619-5p, hsa-miR-620, hsa-miR-623, hsa-miR-624-3p, hsa-miR-624-5p, hsa-miR-625-5p, hsa-miR-627-3p, hsa-miR-627-5p, hsa-miR-628-3p, hsa-miR-628-5p, hsa-miR-629-3p, hsa-miR-629-5p, hsa-miR-630, hsa-miR-633, hsa-miR-636, hsa-miR-638, hsa-miR-640,
hsa-miR-641, hsa-miR-642b-5p, hsa-miR-644a, hsa-miR-646, hsa-miR-648, hsa-miR-6499-3p, hsa-miR-6499-5p, hsa-miR-650, hsa-miR-6500-3p, hsa-miR-6500-5p, hsa-miR-6501-3p, hsa-miR-6501-5p, hsa-miR-6504-3p, hsa-miR-6505-3p, hsa-miR-6506-5p, hsa-miR-6508-3p, hsa-miR-6509-5p, hsa-miR-651-3p, hsa-miR-651-5p, hsa-miR-6510-5p, hsa-miR-6511a-3p, hsa-miR-6511a-5p, hsa-miR-6511b-3p, hsa-miR-6512-3p, hsa-miR-6513-3p,
hsa-miR-6513-5p, hsa-miR-6514-3p, hsa-miR-6514-5p, hsa-miR-6515-3p, hsa-miR-6515-5p, hsa-miR-6516-5p, hsa-miR-653-5p, hsa-miR-654-5p, hsa-miR-655-3p, hsa-miR-655-5p, hsa-miR-656-3p, hsa-miR-657, hsa-miR-660-3p, hsa-miR-661, hsa-miR-664a-3p, hsa-miR-664a-5p, hsa-miR-664b-3p, hsa-miR-665, hsa-miR-668-3p, hsa-miR-6715b-3p, hsa-miR-6716-5p, hsa-miR-6718-5p, hsa-miR-6719-3p, hsa-miR-6720-5p, hsa-miR-6721-5p,
hsa-miR-6722-3p, hsa-miR-6726-5p, hsa-miR-6727-3p, hsa-miR-6728-3p, hsa-miR-6729-3p, hsa-miR-6730-3p, hsa-miR-6730-5p, hsa-miR-6731-3p, hsa-miR-6731-5p, hsa-miR-6732-3p, hsa-miR-6733-3p, hsa-miR-6733-5p, hsa-miR-6734-3p, hsa-miR-6734-5p, hsa-miR-6735-3p, hsa-miR-6735-5p, hsa-miR-6736-3p, hsa-miR-6738-5p, hsa-miR-6739-5p, hsa-miR-6740-3p, hsa-miR-6740-5p, hsa-miR-6741-3p, hsa-miR-6743-5p, hsa-miR-6744-3p, hsa-miR-6744-5p,
hsa-miR-6745, hsa-miR-6746-3p, hsa-miR-6746-5p, hsa-miR-6747-3p, hsa-miR-6748-3p, hsa-miR-6748-5p, hsa-miR-6749-3p, hsa-miR-675-5p, hsa-miR-6750-3p, hsa-miR-6750-5p, hsa-miR-6751-3p, hsa-miR-6752-3p, hsa-miR-6753-3p, hsa-miR-6754-3p, hsa-miR-6755-5p, hsa-miR-6756-3p, hsa-miR-6756-5p, hsa-miR-6758-3p, hsa-miR-6758-5p, hsa-miR-676-5p, hsa-miR-6760-5p, hsa-miR-6762-5p, hsa-miR-6763-5p, hsa-miR-6764-5p, hsa-miR-6765-3p,
hsa-miR-6765-5p, hsa-miR-6766-3p, hsa-miR-6766-5p, hsa-miR-6768-3p, hsa-miR-6769a-3p, hsa-miR-6769a-5p, hsa-miR-6769b-3p, hsa-miR-6769b-5p, hsa-miR-6770-5p, hsa-miR-6771-3p, hsa-miR-6771-5p, hsa-miR-6772-5p, hsa-miR-6773-3p, hsa-miR-6774-5p, hsa-miR-6775-3p, hsa-miR-6778-3p, hsa-miR-6778-5p, hsa-miR-6779-3p, hsa-miR-6779-5p, hsa-miR-6780a-3p, hsa-miR-6780a-5p, hsa-miR-6780b-5p, hsa-miR-6783-5p, hsa-miR-6784-3p, hsa-miR-6784-5p,
hsa-miR-6785-5p, hsa-miR-6787-3p, hsa-miR-6788-5p, hsa-miR-6790-3p, hsa-miR-6790-5p, hsa-miR-6791-3p, hsa-miR-6791-5p, hsa-miR-6792-3p, hsa-miR-6792-5p, hsa-miR-6793-3p, hsa-miR-6794-3p, hsa-miR-6795-3p, hsa-miR-6795-5p, hsa-miR-6797-5p, hsa-miR-6798-5p, hsa-miR-6799-3p, hsa-miR-6799-5p, hsa-miR-6800-3p, hsa-miR-6800-5p, hsa-miR-6801-3p, hsa-miR-6802-3p, hsa-miR-6804-3p, hsa-miR-6804-5p, hsa-miR-6805-3p, hsa-miR-6805-5p,
hsa-miR-6806-3p, hsa-miR-6806-5p, hsa-miR-6807-5p, hsa-miR-6808-3p, hsa-miR-6808-5p, hsa-miR-6809-3p, hsa-miR-6809-5p, hsa-miR-6810-3p, hsa-miR-6810-5p, hsa-miR-6811-3p, hsa-miR-6812-3p, hsa-miR-6813-3p, hsa-miR-6814-5p, hsa-miR-6815-3p, hsa-miR-6816-3p, hsa-miR-6817-3p, hsa-miR-6817-5p, hsa-miR-6818-3p, hsa-miR-6818-5p, hsa-miR-6819-3p, hsa-miR-6820-3p, hsa-miR-6821-3p, hsa-miR-6821-5p, hsa-miR-6822-5p, hsa-miR-6823-3p,
hsa-miR-6823-5p, hsa-miR-6825-5p, hsa-miR-6826-3p, hsa-miR-6827-3p, hsa-miR-6827-5p, hsa-miR-6829-3p, hsa-miR-6830-3p, hsa-miR-6830-5p, hsa-miR-6831-5p, hsa-miR-6832-3p, hsa-miR-6832-5p, hsa-miR-6833-3p, hsa-miR-6835-3p, hsa-miR-6836-3p, hsa-miR-6837-3p, hsa-miR-6838-3p, hsa-miR-6838-5p, hsa-miR-6840-3p, hsa-miR-6843-3p, hsa-miR-6845-3p, hsa-miR-6845-5p, hsa-miR-6847-3p, hsa-miR-6847-5p, hsa-miR-6848-3p, hsa-miR-6849-3p,
hsa-miR-6849-5p, hsa-miR-6850-3p, hsa-miR-6851-3p, hsa-miR-6851-5p, hsa-miR-6852-3p, hsa-miR-6856-3p, hsa-miR-6856-5p, hsa-miR-6857-5p, hsa-miR-6858-3p, hsa-miR-6858-5p, hsa-miR-6859-5p, hsa-miR-6860, hsa-miR-6861-5p, hsa-miR-6862-3p, hsa-miR-6864-3p, hsa-miR-6865-3p, hsa-miR-6866-3p, hsa-miR-6866-5p, hsa-miR-6867-3p, hsa-miR-6867-5p, hsa-miR-6868-3p, hsa-miR-6869-5p, hsa-miR-6870-5p, hsa-miR-6871-3p, hsa-miR-6871-5p,
hsa-miR-6872-3p, hsa-miR-6873-3p, hsa-miR-6873-5p, hsa-miR-6874-5p, hsa-miR-6875-3p, hsa-miR-6875-5p, hsa-miR-6876-5p, hsa-miR-6877-3p, hsa-miR-6877-5p, hsa-miR-6878-3p, hsa-miR-6878-5p, hsa-miR-6879-3p, hsa-miR-6879-5p, hsa-miR-6880-5p, hsa-miR-6881-3p, hsa-miR-6881-5p, hsa-miR-6883-3p, hsa-miR-6883-5p, hsa-miR-6884-5p, hsa-miR-6885-3p, hsa-miR-6886-3p, hsa-miR-6886-5p, hsa-miR-6887-3p, hsa-miR-6888-3p, hsa-miR-6888-5p,
hsa-miR-6890-3p, hsa-miR-6890-5p, hsa-miR-6892-3p, hsa-miR-6893-3p, hsa-miR-6893-5p, hsa-miR-6894-3p, hsa-miR-6894-5p, hsa-miR-6895-3p, hsa-miR-7-1-3p, hsa-miR-7-2-3p, hsa-miR-7-5p, hsa-miR-708-5p, hsa-miR-7106-3p, hsa-miR-7106-5p, hsa-miR-7107-3p, hsa-miR-7107-5p, hsa-miR-7110-3p, hsa-miR-7111-3p, hsa-miR-7111-5p, hsa-miR-7112-3p, hsa-miR-7112-5p, hsa-miR-7113-3p, hsa-miR-7113-5p, hsa-miR-7150, hsa-miR-7151-3p,
hsa-miR-7151-5p, hsa-miR-7152-3p, hsa-miR-7152-5p, hsa-miR-7153-3p, hsa-miR-7153-5p, hsa-miR-7154-3p, hsa-miR-7158-3p, hsa-miR-7160-5p, hsa-miR-7161-5p, hsa-miR-7162-3p, hsa-miR-7162-5p, hsa-miR-744-3p, hsa-miR-744-5p, hsa-miR-7515, hsa-miR-758-5p, hsa-miR-759, hsa-miR-760, hsa-miR-761, hsa-miR-762, hsa-miR-764, hsa-miR-765, hsa-miR-766-3p, hsa-miR-766-5p, hsa-miR-767-5p, hsa-miR-769-3p,
hsa-miR-769-5p, hsa-miR-7703, hsa-miR-7843-3p, hsa-miR-7843-5p, hsa-miR-7845-5p, hsa-miR-7847-3p, hsa-miR-7848-3p, hsa-miR-7849-3p, hsa-miR-7850-5p, hsa-miR-7851-3p, hsa-miR-7854-3p, hsa-miR-7855-5p, hsa-miR-7856-5p, hsa-miR-7973, hsa-miR-7976, hsa-miR-7977, hsa-miR-7978, hsa-miR-802, hsa-miR-8052, hsa-miR-8054, hsa-miR-8055, hsa-miR-8056, hsa-miR-8057, hsa-miR-8059, hsa-miR-8063,
hsa-miR-8064, hsa-miR-8068, hsa-miR-8069, hsa-miR-8070, hsa-miR-8071, hsa-miR-8073, hsa-miR-8074, hsa-miR-8075, hsa-miR-8076, hsa-miR-8077, hsa-miR-8079, hsa-miR-8082, hsa-miR-8083, hsa-miR-8085, hsa-miR-8086, hsa-miR-8087, hsa-miR-8089, hsa-miR-8485, hsa-miR-873-3p, hsa-miR-874-3p, hsa-miR-875-3p, hsa-miR-875-5p, hsa-miR-876-3p, hsa-miR-877-3p, hsa-miR-877-5p,
hsa-miR-885-3p, hsa-miR-885-5p, hsa-miR-887-3p, hsa-miR-887-5p, hsa-miR-889-3p, hsa-miR-890, hsa-miR-891a-3p, hsa-miR-892b, hsa-miR-892c-3p, hsa-miR-892c-5p, hsa-miR-9-5p, hsa-miR-920, hsa-miR-921, hsa-miR-922, hsa-miR-924, hsa-miR-92a-2-5p, hsa-miR-92a-3p, hsa-miR-92b-3p, hsa-miR-93-3p, hsa-miR-93-5p, hsa-miR-933, hsa-miR-935, hsa-miR-936, hsa-miR-937-5p, hsa-miR-938,
hsa-miR-939-3p, hsa-miR-939-5p, hsa-miR-940, hsa-miR-942-5p, hsa-miR-95-5p, hsa-miR-9500, hsa-miR-96-3p, hsa-miR-96-5p, hsa-miR-98-5p, hsa-miR-99a-5p, hsa-miR-99b-3p
